# Bent Bone Dysplasia Syndrome

Organism: Rattus norvegicus
Source: Rat Genome Database disease ontology annotations
Evidence codes: ISO sequence orthology

Genes annotated directly (1):
- Sox9 (SRY-box transcription factor 9): ISO from ClinVar PMID:25741868

Further genes annotated to more specific terms (2):
Fgfr2, Lama5

Identifier: DOID:9006314
Synonyms: BBDS; Bent Bone Dysplasia
Parent terms: is a bone remodeling disease; is a bone development disease; is a syndrome
Child terms with annotated genes: bent bone dysplasia syndrome 1 (2); bent bone dysplasia syndrome 2 (1)
